PMC7068675 F5
Homo sapiens, Enrichr library PFOCR Pathways 2023

Study: PMC7068675
Set type: genes read from a pathway figure of a published paper
Resource: https://pfocr.wikipathways.org/

Genes (22):
TRA, CTNNB1, BAD, ACTB, MYC, MPI, LSR, ESR1, CCND1, PFKFB2, EPO, MAPK1, THRB, PIK3R1, FOS, ESRRA, RXRA, DLD, SLC16A10, ATP1B1, NRAS, NR3C1
